# spearmans

Organism: Homo sapiens
Source: Harmonizome dataset GeneRIF Biological Term Annotations
Set type: biological term
Association: gene-biological term associations from literature-supported statements describing functions of genes
Measurement: association by literature curation

Genes (9):
BACH1 SOCS3 TGFB1 HMOX1 MMP9 SOCS1 MIR122 MMP2 CD4
